# histone crotonyltransferase activity

Organism: Macaca mulatta
Source: Gene Ontology annotations
Aspect: molecular function
Evidence codes: IEA electronic annotation

Catalysis of the reaction: crotonyl-CoA + histone = CoA + crotonyl-histone.

Genes annotated directly (1):
- EP300 (E1A binding protein p300): enables, IEA

Identifier: GO:0140068
Parent terms: is a peptide crotonyltransferase activity; is a histone modifying activity
